Organism: Homo sapiens
Source: DSigDB
Evidence: text mining of abstracts

Genes named with it (2):
- DECR1 (2,4-dienoyl-CoA reductase 1): PMID 20621833, 20363070, 21859816, 23071515, 24832603, 23709600
- UBL4A (ubiquitin like 4A): PMID 20621833, 23023104, 23023104, 21680659, 21398595, 21398595

Compound: 6-aminonicotinamide
